# cell projection membrane (GO:0031253)

Organism: Mus musculus
Source: miEAA, GO Annotations indirect mature

microRNAs (39):
mmu-miR-101a-3p, mmu-miR-101b-3p, mmu-miR-129-1-3p, mmu-miR-129-2-3p, mmu-miR-136-5p, mmu-miR-143-5p, mmu-miR-144-3p, mmu-miR-15a-5p, mmu-miR-181a-5p, mmu-miR-185-5p, mmu-miR-1946a, mmu-miR-1946b, mmu-miR-200a-3p, mmu-miR-203-5p, mmu-miR-26a-5p, mmu-miR-297a-5p, mmu-miR-298-5p, mmu-miR-30e-5p, mmu-miR-324-3p, mmu-miR-34a-5p, mmu-miR-34b-5p, mmu-miR-34c-5p, mmu-miR-363-5p, mmu-miR-425-5p, mmu-miR-434-3p,
mmu-miR-449a-5p, mmu-miR-449b, mmu-miR-449c-5p, mmu-miR-466f-3p, mmu-miR-467f, mmu-miR-541-5p, mmu-miR-546, mmu-miR-568, mmu-miR-669f-3p, mmu-miR-680, mmu-miR-690, mmu-miR-709, mmu-miR-7b-5p, mmu-miR-9-5p
